Organism: Homo sapiens
Source: miEAA, miRWalk Pathways mature

microRNAs (18):
hsa-miR-632, hsa-miR-106b-5p, hsa-miR-125b-5p, hsa-miR-423-3p, hsa-miR-30a-5p, hsa-miR-186-5p, hsa-miR-193b-3p, hsa-miR-181b-5p, hsa-miR-124-3p, hsa-miR-103a-3p, hsa-let-7a-5p, hsa-miR-320a-3p, hsa-miR-92a-3p, hsa-miR-155-5p, hsa-miR-940, hsa-miR-30b-5p, hsa-miR-615-3p, hsa-miR-16-5p

microRNA set: hsa00680 Methane metabolism
